Organism: Homo sapiens
Source: miEAA, TransmiR Transcription factors precursor

microRNAs (8):
hsa-mir-302a, hsa-mir-302b, hsa-mir-302c, hsa-mir-302d, hsa-mir-3124, hsa-mir-367, hsa-mir-371a, hsa-mir-4745

microRNA set: SOX17
